Effector memory CD4+ T cell, Blood
Homo sapiens, CellMarker 2.0

Cell Ontology: CL:0000905
Papers: Expansion and activation of distinct central memory T lymphocyte subsets in complex regional pain syndrome. Journal of neuroinflammation 2019 (PMID 30885223) | Partial remission and early stages of pediatric type 1 diabetes display immunoregulatory changes. A pilot study. Translational research : the journal of laboratory and clinical medicine 2019 (PMID 30953609) | An atlas of immune cell exhaustion in HIV-infected individuals revealed by single-cell transcriptomics. Emerging microbes & infections 2020 (PMID 32954948) | Prostate Cancer: Early Detection and Assessing Clinical Risk Using Deep Machine Learning of High Dimensional Peripheral Blood Flow Cytometric Phenotyping Data. Frontiers in immunology 2022 (PMID 34975879) | T cell characteristics associated with toxicity to immune checkpoint blockade in patients with melanoma. Nature medicine 2022 (PMID 35027754) | High Interferon Signature Leads to Increased STAT1/3/5 Phosphorylation in PBMCs From SLE Patients by Single Cell Mass Cytometry. Frontiers in immunology 2022 (PMID 35185925)
Tissue: Blood
Condition: normal

Marker genes (5):
- CD4 (CD4 molecule): experiment (PMID 30885223, 30953609, 34975879, 35027754, 35185925)
- CD3: experiment (PMID 30885223, 30953609, 35027754, 35185925)
- CD45RO: experiment (PMID 30885223)
- GZMA (granzyme A): experiment (PMID 32954948)
- IL7R (interleukin 7 receptor): experiment (PMID 32954948)
